# anovulatory

Organism: Homo sapiens
Source: Harmonizome dataset GeneRIF Biological Term Annotations
Set type: biological term
Association: gene-biological term associations from literature-supported statements describing functions of genes
Measurement: association by literature curation

Genes (11):
- ADIPOQ (adiponectin, C1Q and collagen domain containing)
- AMH (anti-Mullerian hormone)
- AMHR2 (anti-Mullerian hormone receptor type 2)
- CRP (C-reactive protein)
- FSHR (follicle stimulating hormone receptor)
- HSD11B1 (hydroxysteroid 11-beta dehydrogenase 1)
- LEPQTL1 (Leptin, serum levels of)
- MMP2 (matrix metallopeptidase 2)
- MMP9 (matrix metallopeptidase 9)
- NR3C1 (nuclear receptor subfamily 3 group C member 1)
- VEGFA (vascular endothelial growth factor A)
